Organism: Danio rerio
Source: Gene Ontology annotations
Aspect: molecular function
Evidence codes: IBA biological aspect of ancestor; ISS sequence or structural similarity

Genes annotated directly (2):
- mfsd2aa (MFSD2 lysolipid transporter A, lysophospholipid a): enables, ISS; IBA
- mfsd2ab (MFSD2 lysolipid transporter A, lysophospholipid b): enables, ISS; IBA

GO term: lysophospholipid:sodium symporter activity
Enables the directed movement of lysophospholipids from one side of a membrane to the other. A lysophospholipid is a phospholipid that lacks one of its fatty acyl chains; it is an intermediate formed during digestion of dietary and biliary phospholipids.
Identifier: GO:0051978
Parent terms: is a solute:sodium symporter activity; is a organophosphate ester transmembrane transporter activity; is a lipid transmembrane transporter activity; is a carbohydrate derivative transmembrane transporter activity
